# NS3763

Organism: Homo sapiens
Source: Probes & Drugs

Targets (6):
- GRIK1 (glutamate ionotropic receptor kainate type subunit 1): antagonist; biochemical pActivity 5.8; cellular pActivity 5.8
- KMT2A (lysine methyltransferase 2A): biochemical pActivity 5.38
- MAPT (microtubule associated protein tau): biochemical pActivity 5.4
- MEN1 (menin 1): biochemical pActivity 5.38
- PKM (pyruvate kinase M1/2): biochemical pActivity 4.6
- TDP1 (tyrosyl-DNA phosphodiesterase 1): biochemical pActivity 4.4
